# type B pancreatic cell maturation

Organism: Sus scrofa
Source: Gene Ontology annotations
Aspect: biological process
Evidence codes: IEA electronic annotation

A developmental process, independent of morphogenetic (shape) change, that is required for a type B pancreatic cell to attain its fully functional state. A type B pancreatic cell is a cell located towards center of the islets of Langerhans that secretes insulin.

Genes annotated directly (1):
- RFX3 (regulatory factor X3): involved in, IEA

Identifier: GO:0072560
Synonyms: pancreatic B cell maturation; pancreatic beta cell maturation
Parent terms: is a epithelial cell maturation; part of type B pancreatic cell development
